HP_ABNORMAL_GLOMERULAR_FILTRATION_RATE
Homo sapiens, MSigDB 2026.2.Hs, Human Phenotype Ontology

Abnormal glomerular filtration rate. An abnormally increased or reduced amount of fluid filtered out of plasma through glomerular capillary walls into Bowman's capsules per unit of time. [https://orcid.org/0000-0002-0736-9199, PMID:25710660]

Exact source: HP:0012212

Members (32):
- SLC7A7 (solute carrier family 7 member 7)
- CASR (calcium sensing receptor)
- PUS3 (pseudouridine synthase 3)
- PKD2 (polycystin 2, transient receptor potential cation channel)
- ALG5 (ALG5 dolichyl-phosphate beta-glucosyltransferase)
- AGXT (alanine--glyoxylate aminotransferase)
- APOA4 (apolipoprotein A4)
- SEC61A1 (SEC61 translocon subunit alpha 1)
- SLC2A9 (solute carrier family 2 member 9)
- ITGA3 (integrin subunit alpha 3)
- PKD1 (polycystin 1, transient receptor potential channel interacting)
- CLCNKB (chloride voltage-gated channel Kb)
- ADA2 (adenosine deaminase 2)
- SLC22A12 (solute carrier family 22 member 12)
- HGD (homogentisate 1,2-dioxygenase)
- BSND (barttin CLCNK type accessory subunit beta)
- COL4A1 (collagen type IV alpha 1 chain)
- PBX1 (PBX homeobox 1)
- G6PC1 (glucose-6-phosphatase catalytic subunit 1)
- PAX2 (paired box 2)
- DNAJB11 (DnaJ heat shock protein family (Hsp40) member B11)
- UMOD (uromodulin)
- SLC34A1 (solute carrier family 34 member 1)
- GANAB (glucosidase II alpha subunit)
- NEK8 (NIMA related kinase 8)
- BICC1 (BicC family RNA binding protein 1)
- MUC1 (mucin 1, cell surface associated)
- CYB561 (cytochrome b561)
- ALG9 (ALG9 alpha-1,2-mannosyltransferase)
- SLC37A4 (solute carrier family 37 member 4)
- IFT140 (intraflagellar transport 140)
- CLCNKA (chloride voltage-gated channel Ka)
